PC(18:3(6Z,9Z,12Z)/22:6(4Z,7Z,10Z,13Z,16Z,19Z))
Homo sapiens, Harmonizome dataset HMDB Metabolites of Enzymes

Link: http://www.hmdb.ca/metabolites/HMDB08189
Set type: metabolite
Association: protein-metabolite associations by manual literature curation
Measurement: association by literature curation

Genes (77):
- PLA2G2E (phospholipase A2 group IIE)
- ATP8B3 (ATPase phospholipid transporting 8B3)
- SGMS2 (sphingomyelin synthase 2)
- ABCB4 (ATP binding cassette subfamily B member 4)
- PLA2G4C (phospholipase A2 group IVC)
- ARFGAP1 (ARF GTPase activating protein 1)
- PCYT1A (phosphate cytidylyltransferase 1A, choline)
- PTDSS1 (phosphatidylserine synthase 1)
- PCYT1B (phosphate cytidylyltransferase 1B, choline)
- LYPLA1 (lysophospholipase 1)
- LCAT (lecithin-cholesterol acyltransferase)
- ATP11C (ATPase phospholipid transporting 11C (ATP11C blood group))
- PCTP (phosphatidylcholine transfer protein)
- LPCAT1 (lysophosphatidylcholine acyltransferase 1)
- PLA2G4F (phospholipase A2 group IVF)
- PLA2G3 (phospholipase A2 group III)
- CLC (Charcot-Leyden crystal galectin)
- ATP11A (ATPase phospholipid transporting 11A)
- SCGB1A1 (secretoglobin family 1A member 1)
- PEBP1 (phosphatidylethanolamine binding protein 1)
- PITPNM3 (PITPNM family member 3)
- PLA2G6 (phospholipase A2 group VI)
- LRAT (lecithin retinol acyltransferase)
- PLA2G10 (phospholipase A2 group X)
- PEBP4 (phosphatidylethanolamine binding protein 4)
- PLB1 (phospholipase B1)
- PITPNM1 (phosphatidylinositol transfer protein membrane associated 1)
- PLD2 (phospholipase D2)
- PLA2G2A (phospholipase A2 group IIA)
- ATP8A1 (ATPase phospholipid transporting 8A1)
- BDH1 (3-hydroxybutyrate dehydrogenase 1)
- PLTP (phospholipid transfer protein)
- APOA5 (apolipoprotein A5)
- PLA2G2F (phospholipase A2 group IIF)
- CEPT1 (choline/ethanolamine phosphotransferase 1)
- PLA2G15 (phospholipase A2 group XV)
- PEMT (phosphatidylethanolamine N-methyltransferase)
- CHKA (choline kinase alpha)
- ATP8B2 (ATPase phospholipid transporting 8B2)
- LPCAT3 (lysophosphatidylcholine acyltransferase 3)
- PLD1 (phospholipase D1)
- PLSCR1 (phospholipid scramblase 1)
- PLA2G2D (phospholipase A2 group IID)
- PITPNB (phosphatidylinositol transfer protein beta)
- LPCAT2 (lysophosphatidylcholine acyltransferase 2)
- PLD6 (phospholipase D family member 6)
- LYPLA2 (lysophospholipase 2)
- ATP10B (ATPase phospholipid transporting 10B (putative))
- PLSCR4 (phospholipid scramblase 4)
- PLCD3 (phospholipase C delta 3)
- ATP10A (ATPase phospholipid transporting 10A (putative))
- PLA2G12A (phospholipase A2 group XIIA)
- PLD3 (phospholipase D family member 3)
- ATP8B4 (ATPase phospholipid transporting 8B4 (putative))
- CHPT1 (choline phosphotransferase 1)
- ATP9A (ATPase phospholipid transporting 9A)
- MOGAT2 (monoacylglycerol O-acyltransferase 2)
- PLA2G4A (phospholipase A2 group IVA)
- PLSCR2 (phospholipid scramblase 2)
- PLA2G5 (phospholipase A2 group V)
- PLSCR5 (phospholipid scramblase family member 5)
- PLA2G1B (phospholipase A2 group IB)
- PLA2G12B (phospholipase A2 group XIIB)
- PITPNM2 (phosphatidylinositol transfer protein membrane associated 2)
- PLD4 (phospholipase D family member 4)
- PLSCR3 (phospholipid scramblase 3)
- PNPLA6 (patatin like domain 6, lysophospholipase)
- PLA2G2C (phospholipase A2 group IIC)
- ATP8B1 (ATPase phospholipid transporting 8B1)
- PLA2G4B (phospholipase A2 group IVB)
- PLA2G4E (phospholipase A2 group IVE)
- ATP11B (ATPase phospholipid transporting 11B (putative))
- ATP8A2 (ATPase phospholipid transporting 8A2)
- ATP10D (ATPase phospholipid transporting 10D (putative))
- PLA2G4D (phospholipase A2 group IVD)
- SGMS1 (sphingomyelin synthase 1)
- PITPNA (phosphatidylinositol transfer protein alpha)
